InterPro Predicted Protein Domain Annotations
Organism: Homo sapiens
Source: Harmonizome
Protein domains predicted for gene products based on sequence similarity to known domain signatures

## Transforming growth factor, beta 2
Genes: TGFB2

## Tyrosine-protein kinase, neurotrophic receptor, type 1
Genes: NTRK1

## Contactin-associated protein-like 5
Genes: CNTNAP5

## EF-hand calcium-binding domain-containing protein 6
Genes: EFCAB6

## Blood group Rhesus C/E/D polypeptide
Genes: RHAG, RHBG, RHCE, RHCG, RHD

## Citrate synthase-like, large alpha subdomain
Genes: CS

## Transmembrane emp24 domain-containing protein 5
Genes: TMED5

## BLOC-1 complex, pallidin subunit
Genes: BLOC1S6

## Melanin-concentrating hormone 1 receptor
Genes: MCHR1

## Proteinase inhibitor I19, pacifastin
Genes: SSPOP

## Interleukin-37
Genes: IL37

## CMP/dCMP deaminase, zinc-binding
Genes: ADAT2, ADAT3, APOBEC3H, CDA, CDADC1, DCTD

## Transcription factor DP1
Genes: TFDP1

## Cell morphogenesis central region
Genes: FRY, FRYL

## Helically-extended SH3 domain
Genes: FYB2, FYB1, PRAM1

## CIDE-N domain
Genes: CIDEA, CIDEB, CIDEC, DFFA, DFFB

## Pyridoxal-phosphate binding site
Genes: DDC, GAD1, GAD2, GADL1, HDC

## Vitamin D-binding protein
Genes: GC

## Anaphase-promoting complex subunit 15
Genes: ANAPC15

## Isoleucine-tRNA ligase
Genes: IARS1, IARS2

## Granulocyte-macrophage colony-stimulating factor
Genes: CSF2

## Inactive ribonuclease-like protein 9
Genes: RNASE9

## Dehydrogenase/reductase SDR member 2
Genes: DHRS2

## Protease-activated receptor 4
Genes: F2RL3

## Nse4/EID protein, Nse3/MAGE-binding domain
Genes: EID3, NSMCE4A

## FAD-dependent glycerol-3-phosphate dehydrogenase
Genes: GPD2

## Transcription factor TFIIB, conserved site
Genes: GTF2B

## Formiminotransferase, N-terminal subdomain
Genes: FTCD

## Domain of unknown function DUF4074
Genes: HOXA3, HOXB3, HOXD3

## Ferredoxin-NADP+ reductase, adrenodoxin-type
Genes: FDXR

